SLC7A14 (Homo sapiens): relations recorded in curated interaction databases

SLC7A14 interacts with ACSL5 (IntAct/BioGRID) [PMID 32296183]; ADGRE2 (IntAct/BioGRID) [PMID 32296183]; AGTRAP (IntAct/BioGRID) [PMID 32296183]; AIG1 (IntAct/BioGRID) [PMID 32296183]; APOL3 (IntAct/BioGRID) [PMID 32296183]; ATP13A1 (BioGRID) [PMID 33961781]; B4GALT1 (BioGRID) [PMID 33961781]; BET1 (IntAct/BioGRID) [PMID 32296183]; BNIP1 (IntAct/BioGRID) [PMID 32296183]; BNIP2 (IntAct/BioGRID) [PMID 32296183]; C1GALT1 (BioGRID) [PMID 32296183]; CBLIF (IntAct/BioGRID) [PMID 32296183]; CCDC167 (IntAct/BioGRID) [PMID 32296183]; CCL4L1 (IntAct/BioGRID) [PMID 32296183]; CCL4L2 (IntAct/BioGRID) [PMID 32296183]; CD47 (BioGRID) [PMID 33961781]; CD53 (IntAct/BioGRID) [PMID 32296183]; CMTM5 (IntAct/BioGRID) [PMID 32296183]; CYB5R1 (BioGRID) [PMID 33961781]; DCBLD2 (IntAct/BioGRID) [PMID 32296183]; DERL1 (IntAct/BioGRID) [PMID 32296183]; DOLK (BioGRID) [PMID 33961781]; DSE (BioGRID) [PMID 33961781]; ELOVL4 (BioGRID) [PMID 33961781]; EOGT (IntAct/BioGRID) [PMID 32296183].
SLC7A14 interacts with ERMP1 (IntAct/BioGRID) [PMID 32296183]; FAM162A (BioGRID) [PMID 33961781]; FAM209A (IntAct/BioGRID) [PMID 32296183]; FAM20B (IntAct/BioGRID) [PMID 32296183]; FATE1 (IntAct/BioGRID) [PMID 32296183]; FCER1G (BioGRID) [PMID 32296183]; FKBP7 (IntAct/BioGRID) [PMID 32296183]; FKRP (BioGRID) [PMID 33961781]; GOLM1 (BioGRID) [PMID 33961781]; GPR89A (BioGRID) [PMID 33961781]; GPR89B (BioGRID) [PMID 33961781]; IL10RA (IntAct/BioGRID) [PMID 32296183]; LINC00839 (BioGRID) [PMID 30631154]; LTC4S (IntAct/BioGRID) [PMID 32296183]; MFF (IntAct/BioGRID) [PMID 32296183]; MGAT5 (BioGRID) [PMID 33961781]; MGLL (IntAct/BioGRID) [PMID 32296183]; MMGT1 (IntAct/BioGRID) [PMID 32296183]; NINJ2 (IntAct/BioGRID) [PMID 32296183]; NSG1 (IntAct/BioGRID) [PMID 32296183]; PLPP6 (IntAct/BioGRID) [PMID 32296183]; PPP1CA (IntAct/BioGRID) [PMID 19389623]; PRB1 (BioGRID) [PMID 32296183]; RMDN3 (BioGRID) [PMID 33961781]; SCARF1 (IntAct/BioGRID) [PMID 32296183].
SLC7A14 interacts with SCD (IntAct/BioGRID) [PMID 32296183]; SLC35B2 (BioGRID) [PMID 33961781]; SMCO4 (IntAct/BioGRID) [PMID 32296183]; SPPL3 (BioGRID) [PMID 33961781]; TECR (IntAct/BioGRID) [PMID 32296183]; TLCD4 (BioGRID) [PMID 33961781]; TMED4 (BioGRID) [PMID 33961781]; TMEM120B (BioGRID) [PMID 33961781]; TMEM128 (IntAct/BioGRID) [PMID 32296183]; TMEM179B (BioGRID) [PMID 33961781]; TMEM186 (BioGRID) [PMID 33961781]; TMEM31 (BioGRID) [PMID 32296183]; TMEM87A (BioGRID) [PMID 33961781]; TRARG1 (BioGRID) [PMID 32296183]; TREX1 (IntAct/BioGRID) [PMID 32296183]; TVP23C (BioGRID) [PMID 33961781]; UBIAD1 (IntAct/BioGRID) [PMID 32296183]; UBXN8 (BioGRID) [PMID 33961781]; VAMP2 (IntAct/BioGRID) [PMID 32296183]; VKORC1 (IntAct/BioGRID) [PMID 32296183]; YIPF3 (BioGRID) [PMID 33961781]; YIPF4 (IntAct/BioGRID) [PMID 32296183]; YIPF6 (IntAct/BioGRID) [PMID 32296183, 33961781]; ZDHHC9 (BioGRID) [PMID 33961781]; ZFPL1 (IntAct/BioGRID) [PMID 32296183].